Organism: Danio rerio
Source: FishEnrichr library GO Biological Process GeneRIF Predicted zscore
Set type: genes predicted for the term from their co-expression with genes already linked to it

Genes (94):
- mapk8ip3 (mitogen-activated protein kinase 8 interacting protein 3)
- chd8 (chromodomain helicase DNA binding protein 8)
- mtbl (metallothionein-B-like)
- mt2 (metallothionein 2)
- llgl1 (LLGL scribble cell polarity complex component 1)
- pak4 (p21 protein (Cdc42/Rac)-activated kinase 4)
- tnpo2a (transportin 2a)
- zbtb4 (zinc finger and BTB domain containing 4)
- cyp11a1.1 (cytochrome P450 family 11 subfamily A member 1, tandem duplicate 1)
- bmp15 (bone morphogenetic protein 15)
- ncapd2 (non-SMC condensin I complex, subunit D2)
- cacna1ab (calcium voltage-gated channel subunit alpha1 Ab)
- myh9a (myosin, heavy chain 9a, non-muscle)
- gba2 (glucosylceramidase beta 2)
- ahctf1 (AT-hook containing transcription factor 1)
- atp6v0cb (ATPase H+ transporting V0 subunit cb)
- ccdc136b (coiled-coil domain containing 136b)
- mylipa (myosin regulatory light chain interacting protein a)
- chd5 (chromodomain helicase DNA binding protein 5)
- jmjd6 (jumonji domain containing 6, arginine demethylase and lysine hydroxylase)
- hmmr (hyaluronan mediated motility receptor)
- pth2 (parathyroid hormone 2)
- sptan1 (spectrin alpha, non-erythrocytic 1)
- cacng2a (calcium voltage-gated channel auxiliary subunit gamma 2a)
- apc (APC regulator of WNT signaling pathway)
- cacna1aa (calcium voltage-gated channel subunit alpha1 Aa)
- s100b (S100 calcium binding protein, beta (neural))
- en2a (engrailed homeobox 2a)
- c1qtnf4 (C1q and TNF related 4)
- dtl (denticleless E3 ubiquitin protein ligase adapter)
- ccnb2 (cyclin B2)
- slc4a4a (solute carrier family 4 member 4a)
- ndel1b (nudE neurodevelopment protein 1-like 1b)
- irag2 (inositol 1,4,5-triphosphate receptor associated 2)
- dmxl2 (Dmx like 2)
- slc25a25a (solute carrier family 25 member 25a)
- lnx2b (ligand of numb-protein X 2b)
- top2a (DNA topoisomerase II alpha)
- cacna1da (calcium voltage-gated channel subunit alpha1 Da)
- cntn1b (contactin 1b)
- synj1 (synaptojanin 1)
- cdh1 (cadherin 1, type 1, E-cadherin (epithelial))
- buc (bucky ball)
- brca2 (BRCA2 DNA repair associated)
- elavl4 (ELAV like RNA binding protein 4)
- scn8aa (sodium channel, voltage gated, type VIII, alpha subunit a)
- npy (neuropeptide Y)
- anln (anillin, actin binding protein)
- bmb (brambleberry)
- appa (amyloid beta precursor protein a)
- gabrb2a (gamma-aminobutyric acid type A receptor subunit beta2a)
- clstn1 (calsyntenin 1)
- asz1 (ankyrin repeat, SAM and basic leucine zipper domain containing 1)
- slc17a7a (solute carrier family 17 member 7a)
- eomesa (eomesodermin homolog a)
- lmo7b (LIM domain 7b)
- cplx2a (complexin 2a)
- thrb (thyroid hormone receptor beta)
- ctsba (cathepsin Ba)
- slc1a2b (solute carrier family 1 member 2b)
- epcam (epithelial cell adhesion molecule)
- crhb (corticotropin releasing hormone b)
- mid1ip1l (MID1 interacting protein 1, like)
- caprin2 (caprin family member 2)
- micall2b (mical-like 2b)
- etv5a (ETS variant transcription factor 5a)
- olfm1a (olfactomedin 1a)
- grip2a (glutamate receptor interacting protein 2a)
- chn1 (chimerin 1)
- pik3c2b (phosphatidylinositol-4-phosphate 3-kinase, catalytic subunit type 2 beta)
- gja1b (gap junction protein alpha 1b)
- appb (amyloid beta precursor protein b)
- hspa5 (heat shock protein family A (Hsp70) member 5)
- sass6 (SAS-6 centriolar assembly protein)
- slc16a3b (solute carrier family 16 member 3b)
- dnmt1 (DNA methyltransferase 1)
- snap25a (synaptosome associated protein 25a)
- atp6v1b2b (ATPase H+ transporting V1 subunit B2b)
- plk1 (polo-like kinase 1 (Drosophila))
- cul4b (cullin 4B)
- mlc1 (modulator of VRAC current 1)
- cnp (2',3'-cyclic nucleotide 3' phosphodiesterase)
- ca15b (carbonic anhydrase 15b)
- sox19b (SRY-box transcription factor 19b)
- arhgap1 (Rho GTPase activating protein 1)
- ndrg4 (NDRG family member 4)
- kif11 (kinesin family member 11)
- kif1b (kinesin family member 1B)
- ippk (inositol-pentakisphosphate 2-kinase)
- ccnb1 (cyclin B1)
- maptb (microtubule-associated protein tau b)
- micall2a (mical-like 2a)
- ambra1b (autophagy and beclin 1 regulator 1b)
- bmi1a (BMI1 proto-oncogene, polycomb ring finger a)

Set: regulation of exocytosis (GO:0017157)
